Transcription factor: PLM2 (Plm2p)
Species: Saccharomyces cerevisiae
Database: TFLink, small- and large-scale evidence

Targets (167):
AIF1, AIM14, AIR2, ALT1, ANT1, APE3, APL6, ARO80, ASF2, AST2, ATG20, AVL9, BDF2, BET4, BIO4, BRE4, BRF1, BSC6, CAD1, CAX4, CDC28, COG3, COX12, CPD1, CRD1,
CSE2, CST26, CYT2, DAL7, DFG10, DFG16, DHH1, DSD1, ECM1, ERG28, ESP1, FCY22, FIR1, FKH1, FOB1, FOL1, FRE1, GCD11, GCN2, GCN4, GCV3, GDT1, GFD1, GLN1, GPT2,
GUP2, HAP4, HFD1, HIS6, HSP26, HUT1, HYR1, IME4, INN1, KIN28, KRS1, LCB2, LSM2, LSM6, LYS4, MCA1, MCM16, MED6, MFB1, MNE1, MRPL6, MSS2, MST27, MTR3, MTR4,
NAT2, NCP1, NUF2, NUG1, NUR1, PBY1, PCF11, PDA1, PDB1, PDR1, PEX15, PHO85, PLP1, PNT1, POL2, PRO1, PRS2, PTC2, PTI1, PTK2, PTR3, PUS4, QCR10, RAD18, RAD28,
RAD4, RAD57, RAM1, RBK1, RFT1, RMD8, ROT2, RPB3, RPC10, RPC19, RPC53, RPL22B, RPL3, RPL35A, RPL37A, RPS10B, RPS16B, RPS1B, RPS6A, RRI1, RSC3, RTR1, SCL1, SCT1, SEC66,
SED1, SHS1, SIF2, SIM1, SKP1, SMF1, SNA2, SNC2, SNF4, SNF6, SNG1, SPL2, SPN1, SPO73, SSA4, SSK2, SSP1, STU1, SYP1, TAE1, TAF10, TFB1, THP3, TPN1, TRR2,
TY1B-A, UBX7, UFD1, UME1, UPC2, UPS3, URB2, UTP7, VBA2, VCX1, VPS16, YAP3, YAT1, YFH1, YPS1, YPT7, ZRG17
